Organism: Mus musculus
Source: miEAA, miRPathDB GO Molecular function mature

microRNAs (2):
mmu-miR-133a-3p mmu-miR-133b-3p

microRNA set: BMP binding
